regulation of transcription-coupled nucleotide-excision repair
Mus musculus, Gene Ontology annotations

Any process that modulates the frequency, rate, or extent of the nucleotide-excision repair process that carries out preferential repair of DNA lesions on the actively transcribed strand of the DNA duplex. In addition, the transcription-coupled nucleotide-excision repair pathway is required for the recognition and repair of a small subset of lesions that are not recognized by the global genome nucleotide excision repair pathway.

Identifier: GO:0090262
Parent terms: is a regulation of nucleotide-excision repair
Regulates: regulates transcription-coupled nucleotide-excision repair
Aspect: biological process
Evidence codes: IEA electronic annotation; ISO sequence orthology

Genes annotated directly (1):
- Ercc8 (excision repaiross-complementing rodent repair deficiency, complementation group 8): involved in, IEA; ISO
